Organism: Saccharomyces cerevisiae S288C
Source: Saccharomyces Genome Database phenotype annotations

Genes whose perturbation gives this phenotype (1):
- PHO13 (4-nitrophenylphosphatase): null, classical genetics PMID:27294321

Phenotype: chemical compound accumulation: increased (2-phosphoglycolic acid)
Parent terms: is a chemical compound accumulation: increased
